# Congenital Hypothyroidism

Organism: Homo sapiens
Source: Enrichr library DisGeNET
Set type: genes associated with a disease
Resource: https://www.disgenet.org

Genes (66):
- POU1F1 (POU class 1 homeobox 1)
- SLC5A5 (solute carrier family 5 member 5)
- NRGN (neurogranin)
- CSF1R (colony stimulating factor 1 receptor)
- ALB (albumin)
- NEFL (neurofilament light chain)
- EGR1 (early growth response 1)
- TBL1X (transducin beta like 1 X-linked)
- G6PD (glucose-6-phosphate dehydrogenase)
- GH1 (growth hormone 1)
- TRHR (thyrotropin releasing hormone receptor)
- NGFR (nerve growth factor receptor)
- PDE4D (phosphodiesterase 4D)
- TRAPPC9 (trafficking protein particle complex subunit 9)
- HHEX (hematopoietically expressed homeobox)
- PTGDS (prostaglandin D2 synthase)
- IGSF1 (immunoglobulin superfamily member 1)
- ACHE (acetylcholinesterase (Yt blood group))
- GHR (growth hormone receptor)
- TG (thyroglobulin)
- DECR1 (2,4-dienoyl-CoA reductase 1)
- IGF1 (insulin like growth factor 1)
- PROP1 (PROP paired-like homeobox 1)
- HESX1 (HESX homeobox 1)
- NOS2 (nitric oxide synthase 2)
- GNAS (GNAS complex locus)
- TSHB (thyroid stimulating hormone subunit beta)
- FOXE1 (forkhead box E1)
- NLGN3 (neuroligin 3)
- RUNX2 (RUNX family transcription factor 2)
- PPARGC1A (PPARG coactivator 1 alpha)
- TSHR (thyroid stimulating hormone receptor)
- CHD7 (chromodomain helicase DNA binding protein 7)
- TTF1 (transcription termination factor 1)
- PRKAR1A (protein kinase cAMP-dependent type I regulatory subunit alpha)
- SOX3 (SRY-box transcription factor 3)
- BGLAP (bone gamma-carboxyglutamate protein)
- KSR1 (kinase suppressor of ras 1)
- INHBB (inhibin subunit beta B)
- DUOX1 (dual oxidase 1)
- KMT2D (lysine methyltransferase 2D)
- DUOX2 (dual oxidase 2)
- PAX8 (paired box 8)
- LHX3 (LIM homeobox 3)
- CNKSR1 (connector enhancer of kinase suppressor of Ras 1)
- DUOXA2 (dual oxidase maturation factor 2)
- IYD (iodotyrosine deiodinase)
- GLIS3 (GLIS family zinc finger 3)
- OTX2 (orthodenticle homeobox 2)
- PAX2 (paired box 2)
- THRA (thyroid hormone receptor alpha)
- NEFH (neurofilament heavy chain)
- TPO (thyroid peroxidase)
- TRB (T cell receptor beta locus)
- LHX4 (LIM homeobox 4)
- NEFM (neurofilament medium chain)
- SLC20A1 (solute carrier family 20 member 1)
- NKX2-5 (NK2 homeobox 5)
- ARPC5 (actin related protein 2/3 complex subunit 5)
- SLC26A4 (solute carrier family 26 member 4)
- TNF (tumor necrosis factor)
- NKX2-1 (NK2 homeobox 1)
- TTF2 (transcription termination factor 2)
- KDM6A (lysine demethylase 6A)
- JAG1 (jagged canonical Notch ligand 1)
- PRL (prolactin)
